C1galt1
Mus musculus, miEAA, miRTarBase mature

microRNAs (2):
mmu-miR-301b-3p mmu-miR-19b-3p
